# metanephric macula densa development

Organism: Bos taurus
Source: Gene Ontology annotations
Aspect: biological process
Evidence codes: IEA electronic annotation

The process whose specific outcome is the progression of the metanephric macula densa over time, from its formation to the mature structure. The metanephric macula densa is an area of specialized cells in the distal tubule of the metanephros that makes contact with the vascular pole of the glomerulus.

Genes annotated directly (1):
- POU3F3 (POU class 3 homeobox 3): involved in, IEA

Identifier: GO:0072227
Parent terms: is a macula densa development; is a metanephric nephron epithelium development; part of metanephric juxtaglomerular apparatus development
